GO term: 3-phosphoinositide-dependent protein kinase activity
Species: Homo sapiens
Database: Gene Ontology annotations
Description: Phosphatidylinositol-3-phosphate-dependent catalysis of the reaction: ATP + a protein = ADP + a phosphoprotein.
Identifier: GO:0004676
Synonyms: phosphatidylinositol-3-phosphate protein kinase activity
Parent terms: is a protein serine/threonine kinase activity
Aspect: molecular function
Evidence codes: IDA direct assay; IEA electronic annotation

Genes annotated directly (1):
- PDPK1 (3-phosphoinositide dependent protein kinase 1): enables, IDA PMID:9368760; IEA
